response to metal ion
Bos taurus, Gene Ontology annotations

Any process that results in a change in state or activity of a cell or an organism (in terms of movement, secretion, enzyme production, gene expression, etc.) as a result of a metal ion stimulus.

Identifier: GO:0010038
Synonyms: response to metal
Parent terms: is a response to chemical
Child terms with annotated genes: response to iron ion (7); response to manganese ion (1); response to zinc ion (19); response to lithium ion (5); response to magnesium ion (5); response to potassium ion (5); response to cadmium ion (13); response to copper ion (20); response to mercury ion (5); response to calcium ion (61); cellular response to metal ion (78); stress response to metal ion (14)
Aspect: biological process
Evidence codes: IEA electronic annotation

Genes annotated directly: involved in, IEA (5):
- CUTA (cutA divalent cation tolerance homolog)
- MTF1 (metal regulatory transcription factor 1)
- CUTAL (cutA divalent cation tolerance like)
- GPHN (gephyrin)
- B2M (beta-2-microglobulin)

Further genes annotated to more specific terms (115):
SLC41A1, LOC101907769, NEK7, SLC30A1, MICU3, CAPN3, CPNE5, A0AAF6YHR7, ADGRV1, SLC30A3, WNT5A, HPCA, CPNE3, PPP3CA, MTNR1A, CARF, CPNE1, SLC30A10, AQP1, CASR, FGG, MT2A, PKD2, AHCYL1, KCNMB1,
KCNMB2, CALM2, STIM1, TRPC1, PRNP, PEF1, NEUROD2, TRPV6, RASA4B, TFR2, KCNH1, CALM, SLC25A13, MT1A, KCNMB4, DLG4, PRND, SUMO1, SLC30A4, IL1A, CHP2, SLC30A8, DPEP1, ZACN, A0AAA9TJD5,
MEF2C, ALOX15, SLC25A24, KCNIP3, GHRH, LRRK2, P55943, IQGAP1, CPNE6, RASAL1, ITPR3, SLC25A12, DAXX, P2RX4, HVCN1, CRIP1, PLCG2, MEF2A, TUBA1A, TRPM2, SCN5A, ITPKC, LOC613358, MT3, ATP7B,
HIF1A, BMP6, LOXL2, FABP4, MCOLN1, DLG2, ADCY7, SNCA, ADCY1, GUCA1A, VPS54, PPIF, SLC25A39, ECT2, AQP2, P55942, SLC13A5, FBP1, SMPD1, SLC30A2, RYR2, PDCD6, SLC18A2, ACO1, HSF1,
CPNE7, CPNE2, ACER1, TFAP2A, PARK7, SLC11A1, LGMN, KCNMA1, THBS1, GLRA1, SLC39A8, CDH1, CLIC4, SLC13A2, A0A3Q1MR28
